Organism: Homo sapiens
Source: Enrichr library Rummagene signatures
Set type: gene sets mined from supplementary tables of open-access papers
Resource: https://rummagene.com/

Labelled up (40):
ALDOC, ANXA2, ANXA2P2, ANXA4, BCAT1, CAPG, CASP1, CASP3, CENPE, COMT, CSF1, CSF1R, DNPH1, ECM1, EEA1, FABP5, FABP5P3, FGL2, GALM, GRN, GSTO1, HSPB1, ICAM1, IL18, KYNU,
LRP1, LXN, LYN, MAP2, NCF2, NCF4, NLRC4, NRP1, OPTN, PLEK, PTMS, RENBP, RHOC, SRC, TGM2

Gene list: PMC8168470-Table 5.xlsx-Casp-4 GSDMD up-GSE120280-spleenTC-1
Study: PMC8168470, GSE120280
